Organism: Xenopus tropicalis
Source: Gene Ontology annotations
Aspect: biological process
Evidence codes: ISS sequence or structural similarity

Genes annotated directly (1):
- has2 (hyaluronan synthase 2): acts upstream of or within, ISS

GO term: positive regulation of urine volume
Any process that increases the amount of urine excreted from the body over a unit of time.
Identifier: GO:0035810
Synonyms: elevation of urinary volume; increase in urine flow
Parent terms: is a regulation of urine volume
